Organism: Homo sapiens
Source: Enrichr library BioPlex 2017
Set type: proteins that physically interact with the named protein or belong to its complex
Resource: http://bioplex.hms.harvard.edu/

Genes (14):
APLNR GPR21 KIF2B LPAR1 LRRC8B NRG1 P2RY12 SLC15A1 SLC22A16 SLC9A6 SYP TACR1 UPK1A VIPR2

Gene list: TMEM164
